steroid inherited metabolic disorder
Homo sapiens, DISEASES (Jensen lab), knowledge channel; confidence from 1 to 5

A lipid metabolism disorder that involves defects in steroid metabolism.

Identifier: DOID:1701
Synonyms: congenital errors of steroid metabolism; inborn errors of steroid metabolism; Steroid Metabolic Diseases, Inborn; steroid metabolism, inborn errors
Parent terms: is a lipid metabolism disorder
Child terms with annotated genes: congenital bile acid synthesis defect (2); cytochrome P450 oxidoreductase deficiency (1); 17-beta hydroxysteroid dehydrogenase 3 deficiency (2); Smith-Lemli-Opitz syndrome (1)

Genes annotated directly (3):
- AKR1D1 (aldo-keto reductase family 1 member D1): confidence 5, MedlinePlus
- HSD3B7 (hydroxy-delta-5-steroid dehydrogenase, 3 beta- and steroid delta-isomerase 7): confidence 5, MedlinePlus
- POR (cytochrome p450 oxidoreductase): confidence 5, MedlinePlus

Further genes annotated to more specific terms (3):
- HSD17B4 (hydroxysteroid 17-beta dehydrogenase 4)
- DHCR7 (7-dehydrocholesterol reductase)
- HSD17B3 (hydroxysteroid 17-beta dehydrogenase 3)
